GW-5074
Homo sapiens, DSigDB

Evidence: kinase inhibitor profiling, LINCS panel

Targets (54):
- STK3 (serine/threonine kinase 3): 3.3% of control activity at 10uM
- PIM3 (Pim-3 proto-oncogene, serine/threonine kinase): 2.0% of control activity at 10uM
- RAF1 (Raf-1 proto-oncogene, serine/threonine kinase): 0.7% of control activity at 10uM
- CIT (citron rho-interacting serine/threonine kinase): 5.6% of control activity at 10uM
- MAPK7 (mitogen-activated protein kinase 7): 5.0% of control activity at 10uM
- PIM1 (Pim-1 proto-oncogene, serine/threonine kinase): 2.8% of control activity at 10uM
- MYLK4 (myosin light chain kinase family member 4): 14.0% of control activity at 10uM
- PDGFRB (platelet derived growth factor receptor beta): 5.5% of control activity at 10uM
- AURKB (aurora kinase B): 9.4% of control activity at 10uM
- HUNK (hormonally up-regulated Neu-associated kinase): 2.8% of control activity at 10uM
- CAMKK1 (calcium/calmodulin dependent protein kinase kinase 1): 7.6% of control activity at 10uM
- RPS6KA1 (ribosomal protein S6 kinase A1): 12.0% of control activity at 10uM
- AAK1 (AP2 associated kinase 1): 5.2% of control activity at 10uM
- JAK1 (Janus kinase 1): 0.6% of control activity at 10uM
- HIPK1 (homeodomain interacting protein kinase 1): 11.0% of control activity at 10uM
- STK17A (serine/threonine kinase 17a): 2.5% of control activity at 10uM
- TGFBR1 (transforming growth factor beta receptor 1): 10.0% of control activity at 10uM
- PI4KB (phosphatidylinositol 4-kinase beta): 0.5% of control activity at 10uM
- CAMKK2 (calcium/calmodulin dependent protein kinase kinase 2): 9.0% of control activity at 10uM
- BRAF (B-Raf proto-oncogene, serine/threonine kinase): 0.1% of control activity at 10uM; 0.9% of control activity at 10uM
- PIM2 (Pim-2 proto-oncogene, serine/threonine kinase): 2.1% of control activity at 10uM
- PIP4K2B (phosphatidylinositol-5-phosphate 4-kinase type 2 beta): 10.0% of control activity at 10uM
- MYO3A (myosin IIIA): 2.5% of control activity at 10uM
- RIOK1 (RIO kinase 1): 14.0% of control activity at 10uM
- HIPK2 (homeodomain interacting protein kinase 2): 7.6% of control activity at 10uM
- CSNK2A1 (casein kinase 2 alpha 1): 4.2% of control activity at 10uM
- HIPK3 (homeodomain interacting protein kinase 3): 8.0% of control activity at 10uM
- TNIK (TRAF2 and NCK interacting kinase): 2.7% of control activity at 10uM
- MAP4K4 (mitogen-activated protein kinase kinase kinase kinase 4): 4.2% of control activity at 10uM
- BMP2K (BMP2 inducible kinase): 9.7% of control activity at 10uM
- DAPK3 (death associated protein kinase 3): 2.6% of control activity at 10uM
- LRRK2 (leucine rich repeat kinase 2): 11.0% of control activity at 10uM; 9.0% of control activity at 10uM
- FLT3 (fms related receptor tyrosine kinase 3): 3.6% of control activity at 10uM; 13.0% of control activity at 10uM; 12.0% of control activity at 10uM; 11.0% of control activity at 10uM
- PIK3C2B (phosphatidylinositol-4-phosphate 3-kinase catalytic subunit type 2 beta): 10.0% of control activity at 10uM
- BMPR1B (bone morphogenetic protein receptor type 1B): 8.8% of control activity at 10uM
- KIT (KIT proto-oncogene, receptor tyrosine kinase): 6.6% of control activity at 10uM; 1.8% of control activity at 10uM; 3.4% of control activity at 10uM; 5.7% of control activity at 10uM
- DAPK1 (death associated protein kinase 1): 6.2% of control activity at 10uM
- STK36 (serine/threonine kinase 36): 14.0% of control activity at 10uM
- CLK2 (CDC like kinase 2): 15.0% of control activity at 10uM
- CHEK2 (checkpoint kinase 2): 12.0% of control activity at 10uM
- DAPK2 (death associated protein kinase 2): 1.9% of control activity at 10uM
- RPS6KA6 (ribosomal protein S6 kinase A6): 1.7% of control activity at 10uM
- ANKK1 (ankyrin repeat and kinase domain containing 1): 12.0% of control activity at 10uM
- MYLK (myosin light chain kinase): 10.0% of control activity at 10uM
- MYO3B (myosin IIIB): 8.6% of control activity at 10uM
- SRPK3 (SRSF protein kinase 3): 7.8% of control activity at 10uM
- MAP3K19 (mitogen-activated protein kinase kinase kinase 19): 0.4% of control activity at 10uM
- TYK2 (tyrosine kinase 2): 8.2% of control activity at 10uM
- MAP2K4 (mitogen-activated protein kinase kinase 4): 3.4% of control activity at 10uM
- JAK3 (Janus kinase 3): 14.0% of control activity at 10uM
- CSNK2A2 (casein kinase 2 alpha 2): 3.2% of control activity at 10uM
- GAK (cyclin G associated kinase): 1.6% of control activity at 10uM
- MINK1 (misshapen like kinase 1): 2.8% of control activity at 10uM
- ULK3 (unc-51 like kinase 3): 12.0% of control activity at 10uM
